Hnf4a (hepatic nuclear factor 4, alpha) (part 2 of 5)
Mus musculus, UniBind robust binding sites

Method: ChIP-seq peaks with a well-placed motif match, within 1000 bases of a transcription start site; from most of the collection's experiments

Genes with a site, most supported first, continued:
Erln, H3f3b, Gm11724, Cyth1, Rptoros, Gm11766, Hmga1b, Ttc32, Lratd1, Hpcal1, Hbp1, Crppa, ENSMUSG00000091007, Sstr1, Pnn, ENSMUSG00000113143, Numb, Riox1, Gm26571, Ylpm1, Cipc, Ism2, Gm8378, Ddx24, Serpina1b,
Serpina3m, Syne3, Gm34667, 6030440G07Rik, Atp5mj, H2bc4, H2ac6, Nol7, Dtnbp1, Gm43262, Gm48441, Hnrnpk, Rmi1, Zfp708, Arb2a, Atg10, F2rl1, Gm5086, Cdk7, ENSMUSG00000098836, ENSMUSG00000099323, Gm10732, Pdhb, Nid2, Bap1,
Phf7, Btd, Fam25a, Ero1a, Gmfb, Gm49076, Traj4, Traj3, Gm47694, Kpna3, Ctsb, Ebf2, ENSMUSG00000114396, Slc39a14, Esd, Commd6, Stk24, Clybl, Capsl, Tars1, Deptor, Zfp572, Cyrib, Khdrbs3, Iqank1,
Oplah, Dgat1, Apol7a, Ift27, Gm49694, ENSMUSG00000115854, Gm10865, Maff, L3mbtl2, Rangap1, Gm19267, Gm49421, Cyp2d34, Gm49431, Prr5, Lncppara, Tbc1d22a, Sbf1, Cpne8, Dazap2, ENSMUSG00000097093, Atg101, Gm36026, Pde1b, Naa60,
Gm20695, Gspt1, Mir1945, Pkp2, Thpo, Fetub, Kng1, Atp13a3, Slc51a, Slc12a8, ENSMUSG00000102101, Chmp2b, Gbe1, Hlcs, Mpc1, Wtap, Rgmb, Zfp53, Zfp995, Gm7072, Zfp946, Wdr90, Gm50102, Cyp4f16, Brd2,
Dxo, Whr1, H2-Q4, ENSMUSG00000079505, H2-T3, Trim40, Trim31, Adgrf1, Ttbk1, Tfeb, Plin4, Rpl36, Dreh, ENSMUSG00000097282, Gm9320, Zfp36l2, Prepl, Camkmt, ENSMUSG00000117361, Rab18, ENSMUSG00000092097, Mapre2, ENSMUSG00000086287, Stard4, Etf1,
Cystm1, ENSMUSG00000117767, Cndp1, Tcirg1, Cdk2ap2, Rhod, A930001C03Rik, ENSMUSG00000117861, Snx15, Slc3a2, ENSMUSG00000117699, Gm50101, Sgms1, Ifit3, Cyp2c29, Cyp2c67, Cyp2c54, Blnk, Mms19, Dnmbp, Scd1, Nolc1, Nfkb2, Nt5c2, Fhip2a,
B230217O12Rik, Mir297a-4, Mir466l, Mir669i, ENSMUSG00000080686, Pdss1, ENSMUSG00000069136, Tbc1d13, Ttc16, Ptrh1, Gm23546, Kynu, Dpp4, Timm10, Celf1, Cd82, Abtb2, Nat10, Lmo2, Dph6, Gm13972, Spg11, Shf, Mall, Kat14,
Pet117, Gzf1, D630003M21Rik, Ttpal, Sys1, Gm14302, Gm20458, Ncoa5, Zmynd8, Cyp24a1, Pfdn4, Pex2, Tpd52, Gm37523, Tm4sf4, Fnip2, 4930589L23Rik, Etfdh, 4930579G24Rik, Trim2, Ube2q1, 4632404H12Rik, Tchhl1, Gm15264, Prune1,
Mcl1, Polr3gl, Rnf115, Polr3c, Dclre1b, Ap4b1, Gm43064, Dennd2d, 2010016I18Rik, ENSMUSG00000106359, ENSMUSG00000105872, Prmt6, Rtca, Gm10652, ENSMUSG00000104902, Cnn3, Gm43568, Cfi, Rpl34, Gm42997, Pkn2, 9530052C20Rik, Gm43646, ENSMUSG00000106361, Ufl1,
Akirin2, Nfx1, Arhgef39, Zcchc7, Grhpr, ENSMUSG00000088892, ENSMUSG00000085654, Ptpn3, Rgs3, Haus6, Klhl9, Gm26566, Lrrc19, Fggy, Atg4c, Itgb3bp, Gm8439, Nfyc, Bmp8a, Zfp362, Kdf1, Cnksr1, Extl1, Camk2n1, Mad2l2,
Gm13203, ENSMUSG00000085097, 1700045H11Rik, Per3, Phf13, Prxl2b, Rer1, Morn1, Aurkaip1, Crygn, Nsd2, Nop14, Grk4, Gm42966, Gm43793, Ugt2b1, Cxcl1, ENSMUSG00000088949, ENSMUSG00000060183, Sowahb, ENSMUSG00000089491, ENSMUSG00000098711, Gm19620, Zfp326, Evi5,
Atp5me, ENSMUSG00000118523, Dao, Git2, ENSMUSG00000086849, Suds3, Gm10390, Aldh2, Gm42879, AI480526, Kmt5a, Chchd2, Plod3, Znhit1, Gm43012, Zkscan1, Dnaaf5, Ints1, Daglb, Gm15739, ENSMUSG00000108207, Gm37321, Slc35b4, Arhgef5, Gm44731,
Pdia4, Osbpl3, Gm29430, ENSMUSG00000102373, Fkbp14, Vamp8, ENSMUSG00000072999, Gm43999, Gm44203, Gm17055, Thumpd3, Gm43868, Slc6a12, Rnu7, Parp11, Myadm, Leng1, Isoc2a, Sult2a8, Ppp5c, Ppp1r37, Ethe1, Zfp575, Map3k10, Ggn,
ENSMUSG00000109049, Fam187b, Dpy19l3, Zfp141, Ceacam18, Akt1s1, Mir707, Pih1d1, Aldh16a1, Zfp592, Ramac, E230029C05Rik, Tsku, ENSMUSG00000109559, Lipt2, ENSMUSG00000086414, Cdipt, Cdiptos, Zfp747, Zfp689, B130055M24Rik, Gm45204, ENSMUSG00000108696, Itgad, Pstk,
Ptpre, BC024386, Ctsd, Map2k7, Gm49320, Spaca7b, Cdc16, Nek5, Ppp1r3b, Gm45469, Gm45301, ENSMUSG00000110409, Cfap97, Gm30931, Irf2, Neil3, Psd3, Mrpl34, Mir7068, Brme1, Cc2d1a, Nfix, Zdhhc1, Gm15655, Cdk10,
Arv1, Ttc13, Yap1, Gm45494, Angptl8, Tmem205, Zfp872, Tirap, Cenatac, Fbxo22, Cyp1a1, Islr2, ENSMUSG00000111631, Atosa, Eef1a1, Gm27216, Dop1a, ENSMUSG00000097777, ENSMUSG00000100563, Dnajc13, Mir425, ENSMUSG00000092915, Slc25a20, Ccdc51, Tma7,
Setd2, Dync1li1, Azi2, Plcd1, Trak1, Higd1a, ENSMUSG00000111079, Ppp2r3d, Clcn5, 5730405O15Rik, Cdk16, Wdr44, Il13ra1, Gm14549, Frmd7, F9, Pja1, Adgrg2, Gm37409, Tmem14a, Ptpn18, ENSMUSG00000103106, Wdr75, Aox1, Mpp4,
Bard1, ENSMUSG00000099707, Xrcc5, Pnkd, Dnpep, Epha4, Gm28386, Gpr55, Pask, Ppp1r7, Stk25, Gm28536, Gm53038, Gm23497, Acmsd, Rbbp5, 6030442K20Rik, Gm37368, Gm37777, Rnf2, Gm28286, Dnm3, ENSMUSG00000066752, F5, Gm16548,
Gm36945, Aldh9a1, ENSMUSG00000095752, Pbx1, Pfdn2, Nit1, Pex19, Crp, Sde2, Mir205hg, Gm32250, Gm37887, Mtrf1l, Lrp11, Rps12, Gm23130, Arhgap18, Traf3ip2, Gm16364, Mettl24, Ccdc162, ENSMUSG00000086434, Ascc3, Sirt1, Gstt2,
Trappc10, ENSMUSG00000112641, ENSMUSG00000112842, Cdc34, Mir5615-2, Mir5615-1, Nopchap1, ENSMUSG00000112326, Gnptab, Mgat4c, Gm36283, Csrp2, Gm28592, Tbc1d15, Grip1os1, Gm36041, B4galnt1, Mars1, Dbnl, Ogdh, ENSMUSG00000093168, Rufy1, Hnrnpab, N4bp3, D930048N14Rik,
Jade2, Tcf7, Zfp672, Zfp39, ENSMUSG00000086063, Shmt1, Usp22, Gm12949, Lrrc75a, Mmgt2, Aloxe3, Sat2, Gm12319, Rabep1, Slc13a5, ENSMUSG00000086951, Bltp2, Ksr1, Lhx1, Ints2, ENSMUSG00000098641, ENSMUSG00000104896, Gm23507, Trim25, Utp18,
Mbtd1, Kat7, Gm11520, Arhgap23, Med1, Rnd2, Slc25a39, Hexim2, Cyb561, Gm9910, Taco1, ENSMUSG00000085255, Amz2, Slc16a5, ENSMUSG00000085651, Mrpl38, Pgs1, Cbx2, Mcrip1, Narf, Gm48633, Slc7a15, Polr1f, Slc25a21, Clec14a,
Gm24066, Gm7985, Dhrs7l, Synj2bp, S2bpcox16, Gm17191, ENSMUSG00000091947, Psen1, Acot1, Serpina1a, ENSMUSG00000098709, Gm27528, Trmt61a, Gmnn, Acot13, Tdp2, Wrnip1, Gm47076, Eci2, Gm47352, Smim13, Mcur1, Jarid2, Grk6, Fbp1,
Gm47586, Zfp367, Gm47513, Cep72, Sdha, Ccdc127, Gm31219, Tmem161b, A230107N01Rik, Bhmt, Gm48133, ENSMUSG00000113379, Smim15, Il6st, Ndufs4, Gm23502, Gm32307, ENSMUSG00000088682, Chdh, Itih3, Ddhd1, Mir5131, Tmem260, Chd8, Gm43766,
Oxa1l, Acin1, Psme1, Gmpr2, Nedd8, Tgm1, Wdfy2, Mir8098, Gm48449, Chmp7, Rbm26, ENSMUSG00000092664, Rimoc1, Gm2093, Nadk2, Marchf6, ENSMUSG00000115127, Gm34529, Gm24751, Gm28976, Ly6f, ENSMUSG00000102028, Zftraf1, Gm36738, Dnal4,
Cyp2d11, ENSMUSG00000098677, Gm17206, Gm41392, Tmbim6, Gm16537, Lima1, Gm49494, Tmt1a, Tns2, Map3k12, Tarbp2, Hnrnpa1, Zfp263, Pmm2, Tmem186, Usp7, Snx29, Snap29, Pi4ka, Etv5, Kng2, C730014E05Rik, ENSMUSG00000092545, Gm49645,
Gp5, Rubcn, Osbpl11, Zfp148, Ndufb4, Gtpbp8, Krtap24-1, ENSMUSG00000116846, Cldn14, Pigp, Mx2, Rsph3b, Gm49719, Zfp51, Gm49691, Rps2, Snora64, ENSMUSG00000090101, Gm49874, Rnf8, ENSMUSG00000098374, ENSMUSG00000117376, ENSMUSG00000118157, Cyp4f39, D17H6S53E,
Gm20522, H2-T25, Gm20495, Gm17080, Ptprs, Safb2, Lpin2, Gm18738, Strn, Map4k3, ENSMUSG00000054957, 2010106C02Rik, Crem, Gm6225, Map3k8, 4833419F23Rik, Gm50096, Mpp7, Gm7523, Fzd8, Ttc39c, Rnf125, Lims2, Snhg4, Ndufa2,
Ik, Rnf14, Cd63-ps, Dctn4, Synpo, Csnk1a1, Psmg2, Cep76, Slc66a2, Nfatc1, 1810055G02Rik, Ndufv1, Aip, Rbm14, Gm21992, ENSMUSG00000117966, Cox8a, Or5b94, Keg1, Zfp91, Lpxn, Gm44505, Zng1, Pum3, Gm9895,
Sgms1os1, Ankrd22, Fra10ac1, ENSMUSG00000088940, Cyp2c52-ps, Cyp2c69, Cyp2c37, Cpn1, Hps6, 4833407H14Rik, Mir5623, ENSMUSG00000096578, Camk1d, Agpat2, Med22, Rpl7a, Gm23969, Cacfd1, Tsc1, Setx, Kyat1, Lamc3, Swi5, Pdcl, Zbtb6,
Dcaf17, Mettl8, Mtx2, Ccdc141, Acp2, ENSMUSG00000086206, Arfgap2, Depdc7, Pax6os1, ENSMUSG00000105821, Bmf, Cdan1, Dut, Mrps5, Morrbid, Mertk, Tmem87b, ENSMUSG00000103532, Hao1, Ovol2, ENSMUSG00000084837, Dtd1, 3300002I08Rik, E130215H24Rik, Plagl2,
Trp53inp2, ENSMUSG00000085274, Trp53rkb, ENSMUSG00000087648, Zbp1, Cables2, Ca3, Ca2, Gm17935, Tnfsf10, Gm11548, Gm5148, ENSMUSG00000103502, Trim59, Gatb, ENSMUSG00000085527, Ntrk1, Cks1b, Shc1, Gm37752, Smcp, Sf3b4, ENSMUSG00000097204, ENSMUSG00000074398, Gm43073,
Nras, Sypl2, Slc25a24, Gm19391, Vav3, Gm43542, Snx7, Dpyd, Sec24d, Etnppl, Cisd2, Gm42807, Adh6-ps1, Eif4e, Mir1956, Spata1, Gng5, Lyn, ENSMUSG00000086103, Reck, Mup20, Gm12551, Plin2, Tusc1, Mysm1,
ENSMUSG00000086251, Hook1, 9530080O11Rik, Gm24468, Ak4, Eps15, Slc5a9, Gm23230, Ccdc17, Pabpc4, Utp11, Map7d1, Ago1, Rnf19b, Iqcc, Wasf2, ENSMUSG00000083001, ENSMUSG00000059291, Luzp1, ENSMUSG00000086960, Zbtb17, Vps13d, Miip, Fv1, Rbp7,
Gm13065, Spsb1, Gm13091, Atad3a, Atad3aos, Mrpl20, ENSMUSG00000086528, Tmem243, Abcb8, Eif2b4, Snx17, Gm43659, ENSMUSG00000106950, Gm43809, Tmem129, Tacc3, Gm43020, Tmem33, Gm40314, Snora26, Dancr, Gm43416, Rest, Gm34728, Dck,
Albfm1, Mir6415, Gm42604, Enoph1, Hnrnpdl, Pcgf3, Galnt9, Acads, Rab35, 1110006O24Rik, Slc8b1, Trafd1, Gm42020, Psmd9, Bri3bp, Stx2, ENSMUSG00000086916, Gm6598, Bcl7b, ENSMUSG00000086873, Adap1, Mrm2, Nudt1, 2210417A02Rik, ENSMUSG00000097321,
Gm42642, Bet1, Gm22267, Stmp1, Tbxas1, Hipk2, Ccdc126, Hibadh, Crhr2, Kbtbd2, ENSMUSG00000108080, Hpgds, Fabp1, Kdm3a, Retsat, Copg1, Tpra1, Gm45217, Uba3, Gm44101, Tatdn2, Gm44079, Erc1, Gm15856, Mir200c,
Gm15884, Grcc10, Clec2e, Etv6, Crebl2, ENSMUSG00000080921, Mrps35, Tmc4, Zfp541, Apoc1, Pvr, ENSMUSG00000090075, Hnrnpul1, Gm29763, Cyp2s1, Gm46015, Itpkc, Zfp27, Mir7668, Cox7a1, Lin37, Gm12758, ENSMUSG00000086526, Chst8, Slc7a10,
Klk1b4, Tbc1d17, Hsd17b14, Csrp3, Svip, 1810008I18Rik, Snrpa1, Lrrc28, Pgpep1l, Mctp2, Det1, ENSMUSG00000108791, Tlnrd1, Arnt2, Gm44933, Zfand6, 2610206C17Rik, Gm44996, Ddias, Gab2, Aamdc, Gm18959, Fam168a, Fchsd2, Or52h9,
Bmal1, Copb1, Itpripl2, Gde1, Acsm5, Uqcrc2, Gm45112, Rbbp6, ENSMUSG00000108452, Fbrs, Gm9358, Urah, Pkp3, Ins2, Tnfsf13b, ENSMUSG00000096957, Gm10060, Gm21769, Kcnu1, Rnf170, Hook3, Gm45692, Gm45817, ENSMUSG00000109773, Lonrf1,
Gm23329, Npy5r, Rab8a, ENSMUSG00000099012, Gypa, Dhps, Chd9, Aktip, Gm45427, Gm15889, Kifc3, Gm31224, Slc38a7, ENSMUSG00000077938, Phaf1, Elmo3, Ap1g1, Rfwd3, Tmem170, Dnaaf1, Hsdl1, ENSMUSG00000092329, Map1lc3b, Zfp266, Tyk2,
ENSMUSG00000097155, 1810064F22Rik, 4930517E14Rik, Cdon, Ei24, Usp2, Pcsk7, Rnf214, Pou2af2, Exph5, Glce, Mir5133, Anp32a, Ppib, Tpm1, Gcnt3, Gm47233, Myzap, Tcf12, Gm7265, Gm23609, ENSMUSG00000111666, ENSMUSG00000099359, U2surp, Gm28424,
ENSMUSG00000100825, Gm37553, Gm47416, Trf, Atp2c1, Tex264, Sema3b, Amigo3, Amt, Prkar2a, Klhl18, Gm4668, Oxsr1, 5830454E08Rik, Gm47092, Gm47126, Sacm1l, Ccr1, Maob, Pgrmc1, Ripply1, Hsd17b10, Rab9, Cops5, Cspp1,
Arfgef1, Ankrd23, Lipt1, Akap19, Bzw1, ENSMUSG00000085965, Gm37198, Cps1, ENSMUSG00000093956, Aamp, Ctdsp1, Chpf, Tmem198, ENSMUSG00000104423, Gm38365, Gm15368, 1700067G17Rik, Ube2f, Ndufa10, Rnpepl1, 5033417F24Rik, Ppip5k2, Phlpp1, Gm20753, Vps4b,
Gm28882, Insig2, Gm37174, Srgap2, Fam72a, Tmcc2, Gm26616, Tmem9, Cfhr3, Edem3, 2810414N06Rik, Gm29529, Gm9530, Brinp2, Cenpl, Dars2, Ildr2, Rxrg, Atf6, ENSMUSG00000053925, Cfap126, Apcs, Gm37106, Ahctf1, Psen2,
Lbr, Gm52958, Atf3, Ints7, Dtl, 1700034H15Rik, A330023F24Rik, Gm37334, Zbtb2, Ltv1, Ncoa7, Smpd2, Ppil6, Pdss2, ENSMUSG00000071280, Anapc16, Ppa1, Fam241b, Ado, 4930545H06Rik, ENSMUSG00000112793, ENSMUSG00000052426, Gm35721, Elane, Arid3a,
Sbno2, Arl1, Gm4925, Fgd6, Vezt, Gm49628, Cep83, Cep83os, Gm47708, ENSMUSG00000111923, Kitl, Gm30262, Cs, Smarcc2, 4921536K21Rik, Dusp18, Ap1b1, Xbp1, Fbxo48, Eldr, Lgalsl, Gm12037, Rhbdf1, Stk10, Nudcd2,
Hmmr, Zfp354b, Rmnd5b, Hspa4, Slc22a21, Gm2a, ENSMUSG00000087347, Pld6, Alkbh5, Wrap53, Mpdu1, Mir1934, Tnk1, Slc25a11, Rnf167, Zfp3, ENSMUSG00000089224, ENSMUSG00000105756, Ncbp3, Ctns, Shpk, Dph1, ENSMUSG00000080701, Gm10392, Bcas3os2,
Trim37, Gm11491, Tob1, Ankrd40, Phospho1, Mrpl45, Rapgefl1, Krtap2-4, Mlx, Rpl27, Tmub2, Map3k14, ENSMUSG00000078635, Gosr2, C130046K22Rik, Kansl1, ENSMUSG00000081965, Ddx42, Ccdc47, 1810010H24Rik, Fads6, Atp5pd, Mif4gd, Rhbdf2, Usp36,
Rnf213, Tspan10, Dnmt3aos, ENSMUSG00000113283, Klf11, ENSMUSG00000113616, Trappc12, Slc26a3, Sypl1, 4933406C10Rik, Gm47954, Gm46328, Mettl28, Srp54a, Arf6, ENSMUSG00000052673, Sav1, Pygl, Frmd6, ENSMUSG00000113900, Daam1, Pcnx4, Gm8075, Gm39473, Slc10a1,
Cox16, Acot6, Rps6kl1, Fos, Sptlc2, Zc3h14, Dglucy, Gm47166, ENSMUSG00000090478, Serpina1c, Slc25a29, Ppp2r5c, Rcor1, Traf3, Mark3, 2810029C07Rik, Klc1, Brf1, Zfp386, Gdi2, Gm47514, Gtpbp4, Mplkip, Sugct, H1f5,
Gm11343, Fam50b, 1700011B04Rik, Dsp, ENSMUSG00000103789, Gm6049, Sirt5, Wnk2, Gm47816, ENSMUSG00000114604, Smad5, ENSMUSG00000098328, ENSMUSG00000098614, ENSMUSG00000098732, Isca1, ENSMUSG00000089875, Fancc, Ptch1, Slc12a7, Ell2, ENSMUSG00000114125, Arsk, Skic3, ENSMUSG00000114554, Hexb,
Ptcd2, Mrps27, Slc30a5, Trappc13, Trim23, Shld3, Gm31452, Plk2, Plpp1, Ecd, Fam149b, Tkt, Hacl1, Gm49387, Dph3, Oxnad1, Mbl1, Cnih1, ENSMUSG00000115100, Gm49310, Traj57, Traj56, Dad1, Abhd4, Ajuba,
Pck2, Pspc1, Gm5802, ENSMUSG00000114571, Ccdc25, Gulo, Kctd9, Cdca2, Cpb2, Dgkh, Elf1, Cln5, Pcca, Ghr, Rictor, Ugt3a2, Prlr, Tspyl5, Gm49091, Gm34150, 9330182O14Rik, Fam91a1, Washc5, Nsmce2, ENSMUSG00000098308,
Chrac1, Zc3h3, Nrbp2, Parp10, Exosc4, Cyc1, Ppp1r16a, Gm49410, Eif3d, Lgals2, Ankrd54, Micall1, Tob2, Gm49476, Smdt1, Cyp2d41-ps, ENSMUSG00000098695, Mir6392, ENSMUSG00000093394, C230037L18Rik, Prickle1, ENSMUSG00000043329, Slc38a4, Slc48a1, Galnt6,
Trap1, ENSMUSG00000093897, Txndc11, Bmerb1, Ifitm7, Serpind1, Dgcr2, Gm20518, Tra2b, 4632428C04Rik, Gm49736, Pigx, Cep19, Nrros, Tnk2, 1700007L15Rik, Mylk, ENSMUSG00000097576, Spice1, Alcam, Tomm70a, Tbc1d23, Nrip1, ENSMUSG00000102344, Rcan1,
1600002D24Rik, Prdm15, Snx9, Serac1, Gtf2h5, Ccr6, 4930474M22Rik, Zfp820, Pdpk1, ENSMUSG00000085185, Ntn3, Traf7, Snord60, Rab26os, Nherf2, Lmf1, Rps10, Taf11, Zfp523, ENSMUSG00000088022, ENSMUSG00000117084, Stk38, Mtch1, Pde9a, Sik1,
2310015A16Rik, Brd4, Gm26549, Cyp4f15, Cyp4f41-ps, Zfp472, Zfp563, Zbtb22, Btnl2, Btnl1, Nelfe, Skic2, Atp6v1g2, Nfkbil1, H2-Q5, Ier3, Flot1, Prr3, Gnl1, H2-T22, Gm6034, 2410017I17Rik, H2-T7, Gm41584, Zfp318,
Mea1, Klhdc3, Pex6, Plin3, Ranbp3, Gm49887, Ppp4r1, Twsg1, Gm49880, Gm31235, Gm9351, Slc8a1, Rbbp8, Wdr36, Paip2, Gm50163, Hbegf, Tmco6, Dele1, 1700086O06Rik, Rbm27, Gm4013, Spink1, Ap3s1, Atg12,
Gm6978, Cxxc1, Ier3ip1, ENSMUSG00000117732, Atp5f1a, Haus1, Ctdp1, Gm37216, Tmx3, Chka, Unc93b1, Rps6kb2, Pold4, Syt12, Cfl1, Syvn1, Fkbp2, Slc22a27, Slc22a30, Gm25855, Gm25894, ENSMUSG00000108414, Ccdc86, Patl1, Trpm6,
Slc16a12, Pcgf5, Hhex, Gm38345, Cyp2c39, Cyp2c40, Marveld1, Btrc, ENSMUSG00000114673, 2310034G01Rik, Dusp5, Gm50394, Acsl5, Tcf7l2, Ccdc186, Gfra1, Dennd10, Prpf18, Atp5f1c, Kin, Gm37975, Rsu1, Gm13270, Commd3, Arhgap21,
Ehmt1, Tprn, Lcn5, Snhg7os, Phyhd1, BC005624, Usp20, Nup214, Golga2, Niban2, Gm13523, Zbtb34, Pbx3, Ly75, ENSMUSG00000064263, Dnajc10, Zc3h15, Gm13684, Kbtbd4, Ndufs3, Gm13878, Rtf1, AV039307, Tgm7, Ctdspl2,
Mageb3, Usp8, Sppl2a, Cds2, Mkks, Slx4ip, Gm56450, Snx5, Mgme1, Chmp4b, Pigu, Mir695, Gm14224, Ndrg3, Dsn1, Gm23925, Ywhab, Zswim1, Gm14437, Ube2v1, Mrps28, Ect2, Mynn, Gm29135, Afg2a,
Nudt6, Jade1, Foxo1, Gm43098, Tsc22d2, Arhgef26, ENSMUSG00000103641, Serpini1, Pdcd10, Gm37685, Tmem144, Lrat, Fga, Lrba, 1700113A16Rik, Dcst1, Ltap1, Ubap2l, Gm53012, Gm24185, S100a13, S100a1, Rfx5, Mir8099-1, Gabpb2,
Gm16740, Mindy1, Ctss, Cd101, Magi3, Trmt13, Pde5a, Enpep, Pla2g12a, Gm43379, Adh4, Clca4a, ENSMUSG00000105035, Dnajb4, Rps20, Gm24016, Asph, Tmem64, Tstd3, Pnrc1, Smim8, C9orf72, ENSMUSG00000084828, Ubap2, Tesk1,
ENSMUSG00000086205, Tomm5, Dcaf10, Hsdl2, Mup-ps16, Ambp, Atp6v1g1, Mllt3, ENSMUSG00000084624, Tm2d1, ENSMUSG00000088548, Leprot, Gpx7, Zfyve9, Btf3l4, Txndc12, Ptch2, Med8, Szt2, Fhl3, Mrps15, Oscp1, Clspn, Phc2, Ak2,
Pef1, Srsf4, Tmem200b, Gm50475, Ppp1r8, Fam76a, Gpn2, Mtfr1l, Clic4, Id3, Iffo2, Fam131c, Dhrs3, Mfn2, Fbxo6, Masp2, Cenps, Tmem201, Acap3, Pusl1, Ube2j2, 9430015G10Rik, Akap9, Gtpbp10, Nup42,
Ube3c, Dnajb6, ENSMUSG00000053121, Khk, Spon2, Letm1, Add1, Mir7036b, Tada2b, Cfap184, Tbc1d14, Cpeb2, Gm42729, Gm42466, Nfxl1, Nipal1, Scfd2, Alb, Uso1, Shroom3, ENSMUSG00000090146, Gm43302, Gbp6, ENSMUSG00000105826, Sart3,
Iscu, Ung, Oasl1, Gm13822, Bicdl1, Gm43052, Drc10, Tpcn1, Gm43420, Ccdc62, Mrps17, Crcp, Asl, Gm42467, Tyw1, Gm42588, Fis1, Ap5z1, Usp42, Arpc1b, Zkscan5, Gm15409, Hmgb1, Gm8428, Cav1,
Tspan12, Gm30270, Ndufa5, Asb15, Cpa2, Gm13860, Mir7670, Ndufb2, Gm16272, ENSMUSG00000108117, ENSMUSG00000080205, Mturn, Gm28402, Znrf2, Aqp1, Immt, Gm44771, Elmod3, ENSMUSG00000079511, Ccdc142, Mogs, Rtkn, Sfxn5, Nat8f5, Nat8f6,
Nat8, Pcyox1, Rbsn, Rpl36-ps12, Il17rc, Creld1, Pparg, Tmcc1, Depp1, Cxcl12, Rad52, ENSMUSG00000097831, Bcl2l13, Apobec1, Phb2, Emg1, Mir141, Gm29008, Slco1b2, Etnk1, Lmntd1, Tsen34, Mboat7, Gm45133, Trim28,
Selenow, Hif3a, Pglyrp1, Tomm40, Lipe, Plekhg2, Hnrnpl, Gm44702, Sipa1l3, Syne4, Gpi1, Kctd15, Acp4, Myh14, Odad1, Gm45442, Spty2d1, Gm32031, Gas2, Gm44752, ENSMUSG00000087834, ENSMUSG00000109021, Mfge8, Zfp710, Gm45206,
Homer2, Efl1, Saxo2, Pcf11, Rsf1, Trim21, Trim34a, Trim30d, Ppfibp2, Tmem41b, Lyrm1, Dcun1d3, Mylpf, Tbc1d10b, Zfp768, Zfp764, Prr14, Hsd3b7, Gm44672, Nsmce4a, Uros, Bccip, Gm45299, Tssc4, Rps23rg1,
Xab2, Pet100, Gm7461, Gm6410, ENSMUSG00000109029, Ankrd10, Mir7238, Gm45592, Cul4a, Pcid2, Defb1, Kat6a, Ido2, Adgra2, ENSMUSG00000110321, Fgf20, Micu3, Mir7666, Mtnr1a, F11, Cfap96, ENSMUSG00000110289, Nek1, Use1, Jak3,
Hsh2d, Slc35e1, Med26, ENSMUSG00000110429, Smarca5, Tecr, Gm45504, Rbl2, Ces1c, ENSMUSG00000110524, Ciao2b, B3gnt9, Nutf2, ENSMUSG00000110586, Edc4, Esrp2, 1810019D21Rik, Pla2g15, Slc7a6os, Prmt7, Cyb5b, Hp, Cmip, Gm15898, Clmb,
Irf8, Afg3l1, Coa6, Icam4, Zfp810, Eepd1, Gm25346, Gm47640, Arhgef12, Kmt2a, ENSMUSG00000110773, Tmprss4, Sidt2, A830035O19Rik, Gm47528, Fdx1, Idh3a, Skic8, Map2k5, 2300009A05Rik, Gm16759, Uchl4, Spg21, Zfp280d, Gm27253,
Gsta4, Mir6386, ENSMUSG00000110827, Nmnat3, Slco2a1, Tusc2, Usp4, 1700102P08Rik, Ip6k2, Gm23034, Plxnb1, Kif9, Gm36251, Glb1, Trim71, 1110059G10Rik, Kif15, Sowahd, Xpnpep2, Enox2, Firre, Fmr1, ENSMUSG00000098736, ENSMUSG00000089177, Cetn2,
Nsdhl, Gm14764, 2010106E10Rik, Chm, Huwe1, Pdha1, ENSMUSG00000079671, Gm38223, Tram1, Lactb2, Tmem70, Ogfrl1, ENSMUSG00000101514, Arid5a, ENSMUSG00000102762, Gm37909, Ankrd39, Fhl2, Nck2, Gm26352, Stk17b, Coq10b, ENSMUSG00000103030, Aox3, Ndufb3,
Hycc2, Als2, Gm26813, Ino80dos, Idh1, Abca12, Cxcr1, Ttll4, Zfand2b, Ankzf1, Atg9a, Glb1l, Stk16, Gm47791, Gigyf2, Gm15375, Ugt1a7c, Ugt1a5, Gm52972, Cops8, Espnl, Gm29101, Hdac4, Dusp28, Hdlbp,
Ing5, Relch, Pign, ENSMUSG00000090277, Slc35f5, Mgat5, Zranb3, R3hdm1, Dars1, Mapkapk2, Slc45a3, Klhdc8a, Ppp1r15b, Snrpe, Gm38140, Adipor1, ENSMUSG00000087721, Cfhr4, Cfhr2, Tpr, Odr4, Cep350, ENSMUSG00000102833, Angptl1, Gm28693,
Ralgps2, ENSMUSG00000101905, Rc3h1, Prdx6, Suco, Prrx1, Mpzl1, Gm37469, Gm37748, Dcaf8, Tagln2, Hnrnpu, Gm38300, ENSMUSG00000073486, Ephx1, Susd4, 5033404E19Rik, Smyd2, Angel2, Spata45, Map7, Enpp3, Rwdd1, Afg1l, ENSMUSG00000075162,
Mcu, Psap, Ctnna3, Ddt, Gm10787, Slc19a1, 2610008E11Rik, Polrmt, Ndufs7, Rps15, 2310011J03Rik, Pcsk4, Reep6, Mbd3, Gm29093, Tjp3, Cactin, Ncln, BC025920, Zfp873, Tdg, ENSMUSG00000089451, Syn3, 1810014B01Rik, Igf1,
Amdhd1, Ccdc38, Gm18391, Mrpl42, Gm47719, Gm47718, ENSMUSG00000117008, Btg1, Gm48761, Gm15663, Lin7a, Osbpl8, Glipr1, Frs2, Lyz1, ENSMUSG00000104443, Dyrk2, Xpot, Cdk4, Gm4178, ENSMUSG00000098057, Mir8105, Dnajc14, ENSMUSG00000097691, Limk2,
Rnf215, Znrf3, Gck, Gm11967, ENSMUSG00000077524, Egfr, Spred2, Sanbr, Rel, Efcab9, Pttg1, Adra1b, Gm12165, Or2v1, Canx, Hnrnph1, Skp1, Shroom1, Gm74490, Slc22a5, Rapgef6, G3bp1, Mfap3, Fam114a2, Mrpl22,
Mrpl55, 2610507I01Rik, Tom1l2, Drc3, ENSMUSG00000081578, Zswim7, Ttc19, Borcs6, Trp53, Ctdnep1, Elp5, ENSMUSG00000105100, Arrb2, Mink1, Haspin, P2rx5, Tsr1, Slc43a2, Dbil5, Gemin4, Cpd, Blmh, Gm10277, Fam222b, Tlcd1,
Slc46a1, Gm17235, Ccnq, Gm11199, 5730455P16Rik, Slfn4, Ppm1d, Med13, ENSMUSG00000098943, ENSMUSG00000105025, ENSMUSG00000088184, C030037D09Rik, Cox11, Stxbp4, Gm11545, ENSMUSG00000089404, Itga3, Ube2z, Socs7, Msl1, Wipf2, Igfbp4, Krt20, Krt23, Krt19,
Stat5a, Atp6v0a1, Arhgap27, Cdc27, Myl4, Ftsj3, Psmc5, Snord104, Gm22711, ENSMUSG00000105884, Sox9, 4732490B19Rik, Slc39a11, Sstr2, Slc25a19, Recql5os1, Wbp2, Snhg20, ENSMUSG00000088529, Mir6516, Gm16045, Gaa, ENSMUSG00000043993, Hgs, Arl16,
Mrpl12, Aspscr1, Gm11791, Rab40b, Ubxn2a, Gm48076, Smc6, Gen1, Gm48227, Kidins220, Gm31508, Sh3yl1, Acp1, Cdhr3, Tspan13, Dock4, ENSMUSG00000064489, ENSMUSG00000064663, 1700104L18Rik, Mis18bp1, Vcpkmt, Dhrs7, AI463170, Actn1, Smoc1,
Dpf3, Acot5, Flvcr2, Calm1, Serpina3n, Gm47650, Degs2, Gm47187, Tecpr2, Cinp, Cdc42bpb, Exoc3l4, Nudt14, 9230104M06Rik, Crip2, Gm8725, Tbce, AW209491, Zscan26, Vmn1r198, H4c2, ENSMUSG00000075029, Slc17a4, Cmah, Cdkal1,
Serpinb6a, Fars2, Lyrm4, Nrn1, Gm29458, Gm47348, Tmem170b, Edn1, 5033430I15Rik, Atxn1, Ninj1, Txndc15, Dapk1, Gm3325, Habp4, Rslcan18, Zfp85, Tert, Lysmd3, Ap3b1, Gm9776, Gtf2h2, Ocln, ENSMUSG00000104214, Ankrd55,
1700074H08Rik, Zbtb35, Cep15, Gm49355, Gm15913, Nudt13, Vcl, Il17rb, Prkcd, Sfmbt1, Glt8d1, Spcs1, Sh3bp5, Shld2, Tspan14, Samd4, Lgals3, Atg14, ENSMUSG00000115790, Gm37194, Tlr11, Arhgef40, Lrp10, ENSMUSG00000115767, Homez,
Bcl2l2, Gm20521, Ngdn, Ap1g2, Tinf2, Gm49067, Sdr39u1, Parp4, Cpap, Zmym2, Gm8971, Sap18, Mir3077, Cdadc1, Fzd3, Sorbs3, Polr3d, Mir320, Fbxl3, Rap2a, Rpl37, Ugt3a1, Amacr, Gm49240, Ankrd33b,
Gm49300, Cpq, Mtdh, Rrm2b, ENSMUSG00000115249, Ubr5, Gm49312, Klf10, Ebag9, Gm16006, Rnf139, Gm49356, Myc, Asap1, Zfat, Trappc9, Dennd3, Arc, Ly6a, Gsdmd, Fbxl6, Slc52a2, Pdxp, Triobp, Sun2,
Gm16576, Pdgfb, Bik, Pnpla3, Creld2, Alg12, ENSMUSG00000087737, Kansl2, Fkbp11, Smagp, Pcbp2, ENSMUSG00000052414, Atf7, Cbx5, Mir148b, Crebbp, Dnaja3, Smim22, Glyr1, Ubn1, Thap7, ENSMUSG00000116936, Dvl3, Gm16618, Gm30505,
Gm15746, Mir28a, Cldn1, Hes1, ENSMUSG00000101888, ENSMUSG00000116570, Dlg1, Tfrc, Lmln, E130310I04Rik, ENSMUSG00000116840, Wdr5b, Gm49647, Ildr1, Stxbp5l, Lrrc58, Zbtb20, Gm19522, Gramd1c, Abhd10, Gm8900, Rpl24, Gm28037, Gm20942, Gm32624,
Hunk, Olig1, Ifnar1, Son, Gart, Fam3b, Ripk4, Tfb1m, 1700102H20Rik, ENSMUSG00000116644, Rsph3a, Gm1604a, Sft2d1, 4930506C21Rik, Gm49987, Fam120b, ENSMUSG00000116718, Riok2, Gm53028, Zfp160, Zfp947, Zfp945, Pkmyt1, 9530082P21Rik, ENSMUSG00000117488,
Atp6v0c, E4f1, Hagh, Fahd1, Uqcc4, Unkl, Mcrip2, Wfikkn1, Fam234a, Gm49773, Nudt3, Gm49741, Anks1, ENSMUSG00000097714, Srpk1, Gm36199, Cyp4f40, Cyp4f13, Zfp952, ENSMUSG00000092512, Zbtb12, Bag6, Ddx39b, Gm22589, Abcf1,
Gm25973, Aars2, Polh, Xpo5, Tjap1, Mrps10, Ccnd3, Sh3gl1, Mir7b, A230051N06Rik, Ndufa11, Vmac, C3, ENSMUSG00000117187, Cebpzos, Prkd3, Hnrnpll, ENSMUSG00000117431, Thada, Calm2, Epc1, Osbpl1a, Dsg2, ENSMUSG00000095437, Bin1,
Ctnna1, ENSMUSG00000065145, Gm8302, ENSMUSG00000088804, 9130209A04Rik, Tcf4, Hdhd2, ENSMUSG00000117888, Ptgr3, Dpp3, Ap5b1, Rnaseh2c, Frmd8, Cdc42ep2, Arl2, Map4k2, Atl3, Lgals12, Mta2, Ahnak, Gm50346, Fads3, Gm4952, Gm50277, A930007I19Rik,
Ermp1, Il33, Mbl2, Minpp1, Gm54639, ENSMUSG00000118168, Gm32081, Cpeb3, Arl3, Sfxn2, Sh3pxd2a, ENSMUSG00000092966, Itprip, Xpnpep1, Add3, Pdcd4, Casp7, Prdx3, Zfp950, Nudt5, Cdc123, Proser2, Echdc3, Tmem236, 4921504E06Rik,
Enkur, Thnsl1, Gm14441, Arrdc1, Dpp7, Abo, Sardh, Sptan1, Dnm1, Ciz1, Ptges2, ENSMUSG00000085087, ENSMUSG00000085742, Hspa5, Cntrl, Gsn, ENSMUSG00000108210, Gm16523, Cacnb4, ENSMUSG00000086129, Fign, Grb14, Fastkd1, Gorasp2, Gm26558,
Pdk1, Rapgef4, 6430710C18Rik, Scrn3, Cirsr, ENSMUSG00000089015, Agps, Prkra, Cwc22, Itprid2, Or9m1b, Harbi1, Large2, Gm10804, ENSMUSG00000093368, Mga, Pla2g4f, Capn3, Fahd2a, ENSMUSG00000085485, Prnp, Prn, Crls1, Polr3f, Dzank1,
Defb36, Tpx2, Acss2, Epb41l1, Zhx3, Wfdc2, Gm11472, B4galt5, A530013C23Rik, Zfp64, Gm18917, Slco4a1, ENSMUSG00000097790, Gm43834, Gm30667, Pde7a, Pld1, Skil, Zfp639, Ndufb5, Mrpl47, Anxa5, 1810062G17Rik, Mir7009, Hspa4l,
ENSMUSG00000103843, Gm38357, Elf2, Gm2447, Rarres1, Wdr49, Tdo2, Map9, Rbm46os, Plrg1, ENSMUSG00000085625, ENSMUSG00000074513, Fbxw7, Smg5, Flad1, Rab13, Rps27, Snapin, Chtop, S100a16, Selenbp2, Pogz, Zfp687, ENSMUSG00000085956, Ca14,
ENSMUSG00000097041, Gm42783, Hsd3b1, Spag17, Man1a2, Gm29560, Rhoc, Gstm1, Stxbp3, Eeig2, Amy1, Cdc14a, Lrrc39, Sass6, Gm43191, A530020G20Rik, Arhgap29, Gm43697, Elovl6, Gm35986, H2az1, ENSMUSG00000105676, Clca4b, Ccn1, ENSMUSG00000097183,
Adgrl2, Gm42647, Fubp1, Cyp7a1, Dpy19l4, Tmem67, Rigi, ENSMUSG00000094959, ENSMUSG00000095871, Mir5123, Ccdc107, Rmrp, Spag8, Rad23b, Gm12530, Ptgr1, ENSMUSG00000095532, ENSMUSG00000083304, Mup3, ENSMUSG00000085404, Snapc3, Gm12708, ENSMUSG00000086385, Ube2u, Dnajc6,
C8a, Fyb2, Pcsk9, Nrdc, Stil, Cyp4a10, Cyp4a31, Nsun4, Gm12994, Ipo13, St3gal3, Guca2b, Smap2, Ppt1, ENSMUSG00000086153, Bmp8b, ENSMUSG00000054304, Mycbp, Rragc, Gm12905, Mir698, Ptp4a2, Pum1, Trnau1ap, Snora73a,
Snhg3, Med18, Gpatch3, Zdhhc18, Slc30a2, Tmem50a, Stpg1, Hp1bp3, Tmco4, ENSMUSG00000097620, Gm13055, Gm13074, Plekhm2, Casp9, Tmem51, Tmem51os1, Gm38074, Nol9, Rpl22, Tprg1l, Gm15611, Phtf2, Tmem60, Gsap, Fam185a
